Transcription factor: ETS1 (ETS proto-oncogene 1, transcription factor)
Species: Homo sapiens
Database: ChEA3 tissue library, skin
Content: genes co-expressed with the factor in samples of this tissue

Co-expressed genes (299):
LRRC8C, MCL1, SEMA3C, LAMC2, SLFN5, FAR1, KLF7, PPP3R1, ACTR2, ITGA6, GALNT3, AP2B1, BMAL2, RP11-250H24.2, CPD, MET, OR2C3, RC3H2, EHD4, PTPN11, RPS6KA3, YAP1, ARB2BP, ERRFI1, MICAL2,
ATP5MC1P6, PCDHAC2, ITGA2, SLC4A7, NFKB1, PTP4A1, RNF145, NCKAP1, CAMSAP2, NIBAN1, SLC38A1, EGFR, PAK2, CARD11, DSG2, UNGP3, PLEC, CCNG2, ATP2A2, PTGER4, PTBP3, YWHAG, FAM120A, LUZP1, PAX9,
AREG, CYTH1, PDS5A, ARPP19, CAPN2, MPRIP, SEL1L3, SPDEF, PMEPA1, AFF4, VEGFA, IQGAP1, NLRP3P1, DOK7, TRAPPC10, ST6GALNAC1, ITGA3, MSN, SPCS3, STK10, DIAPH1, RASSF6, SPIRE1, E2F7, XPOT,
B3GNT5, ADAM9, FERMT1, JAG1, PLXNA2, RP11-456N14.6, FAM91A1, CXCL2, KCNQ1, IL6R, CDH26, AMMECR1L, MYO1B, TRAF3, DDX6, EIF4G2, P2RY8, WDR82, SMURF1, RAPGEF1, VAV2, KDM1B, BATF, AGFG1, EDARADD,
NET1, GNA13, GCLC, SCD, GSK3B, NPC1, YME1L1, UBE3C, LAMB3, INPP4B, TRIM25, MTSS1, PTGS2, SPX, FYB1, NUFIP2, CHST11, RP11-110I1.5, AC013264.1, THEMIS3P, OTUD4, HNRNPUL2, ARHGAP21, TNFRSF21, DENND6A,
CMTM4, IGF2R, IL18R1, AHNAK, ITGB1, UPP1, ACSL4, RP11-17P16.2, SLA, DYNC1H1, BNC1, IL1RAP, FLNB, RP11-666O2.4, MYH9, IL1A, C11orf42, TOP1, EHF, ITGAV, F3, PHLDA1, FAM168B, KRT19, TMEM181,
PICALM, MAP4K4, RAG1, GPRIN3, SLC25A24, MBP, MIB1, TAF15, CAPRIN2, GNB1, LAMA3, BTLA, SORL1, CD247, FAM107B, FMNL2, PLS1, ODC1, CDCP1, PLEKHG3, PPP4R1, FKBP5, MTDH, IL4R, NKX2-8,
TP63, PHEX, GPD2, PPP4R4, PTPN1, PROSER2, AC005077.14, STK39, TRAJ6, STK17A, ITGB6, TNFRSF10A, HIPK2, AGPS, ZBTB45P2, TNFAIP3, HBEGF, ATRN, ARHGEF18, FOXA1, UHMK1, RP11-49I11.3, ADAM17, ATP13A3, CALM1,
GPR39, ZNF831, RP11-488L18.4, MTPN, TMC6, NDRG1, PTPRK, PTPRC, HIVEP2, CD3E, RBBP8, SH3PXD2A, ATXN1L, ANTXR2, AC013268.3, TRAV8-2, AP1S3, SASH3, NKX2-1, P2RY10, CAB39, ELK4, UBQLN1, TMED10, EHBP1L1,
SLC37A1, PTHLH, KHNYN, ETF1, DYNLL2, HTT, ZNF664, USP12, EXOC5, IPO7, SYK, MYO10, OR5BK1P, RTTN, SH3TC1, DMRT2, ZFP36L1, TNFRSF10B, ALCAM, TMED8, CRYBG1, RAI1, CLSTN1, MYO9B, CTD-2649C14.1,
SH2D1A, TGFA, PKP2, CTB-133G6.1, XPR1, KLHL5, RLIM, HK1, AC093162.5, HCLS1, CAV2, CORO1A, HIVEP1, LRRC59, ARHGAP25, CD3D, RNF128, SEMA4B, TCEA1, CD52, DDX21, LRRFIP1, UBE2H, TRIP12, LPGAT1,
RB1, RASAL3, AVL9, GPR174, ITGB4, GARIN3, TRIM44, PCNX1, CERS6, GNAL, SSH1, DMRTA2, TSLP, ABR, TAP2, ASAP2, JADE2, ACSL3, NRAS, ERAP1, CELSR1, TTBK2, MYO7A, HSPA9
